# COPI-coated vesicle membrane

Organism: Schizosaccharomyces pombe
Source: Gene Ontology annotations
Aspect: cellular component
Evidence codes: IEA electronic annotation

The lipid bilayer surrounding a COPI-coated vesicle.

Genes annotated directly: located in, IEA (7):
- sec28 (coatomer epsilon subunit protein)
- sec72 (Sec7 domain-containing protein sec72)
- sec27 (coatomer beta' subunit protein)
- sec71 (Sec7 domain-containing protein sec71)
- sec26 (coatomer beta subunit Sec26)
- ret3 (coatomer zeta subunit protein)
- sec21 (coatomer gamma subunit Sec21)

Further genes annotated to more specific terms (2):
cop1, ret2

Identifier: GO:0030663
Synonyms: COPI coated vesicle membrane
Parent terms: is a Golgi-associated vesicle membrane; is a coated vesicle membrane; part of COPI-coated vesicle
Child terms with annotated genes: COPI vesicle coat (7)
